Organism: Homo sapiens
Source: Human Phenotype Ontology gene annotations

Genes with this phenotype in their diseases (7):
- CTNNB1 (catenin beta 1): Familial exudative vitreoretinopathy (ORPHA:891, frequent)
- LRP6 (LDL receptor related protein 6): (OMIM:621268)
- ZNF408 (zinc finger protein 408): exudative vitreoretinopathy 6 (OMIM:616468, 1/6); Familial exudative vitreoretinopathy (ORPHA:891, frequent)
- TSPAN12 (tetraspanin 12): exudative vitreoretinopathy 5 (OMIM:613310, 2/6); Familial exudative vitreoretinopathy (ORPHA:891, frequent)
- FZD4 (frizzled class receptor 4): exudative vitreoretinopathy 1 (OMIM:133780, 4/12); Familial exudative vitreoretinopathy (ORPHA:891, frequent)
- LRP5 (LDL receptor related protein 5): exudative vitreoretinopathy 1 (OMIM:133780, 4/12); Familial exudative vitreoretinopathy (ORPHA:891, frequent); exudative vitreoretinopathy 4 (OMIM:601813)
- NDP (norrin cystine knot growth factor NDP): Familial exudative vitreoretinopathy (ORPHA:891, frequent); exudative vitreoretinopathy 2, X-linked (OMIM:305390)

Phenotype: Falciform retinal fold
An area of the retina that is buckled so that a sector-shaped sheet of retina lies in front of the normal retina. This feature is of congenital onset.
Identifier: HP:0001493
Synonyms: Congenital retinal fold
Parent terms: is a Retinal fold
